PMC7285578-40478 2020 952 MOESM1 ESM.xlsx-Up In Met-Gene
Homo sapiens, Enrichr library Rummagene signatures

Study: PMC7285578
Set type: gene sets mined from supplementary tables of open-access papers
Resource: https://rummagene.com/

Labelled up (704):
ABAT, ABCA4, ABCA6, ABCB4, ABCC2, ABCC3, ABCD2, ABHD1, ACAA2, ACADL, ACADSB, ACKR4, ACSL1, ACSL6, ACSM3, ACSM5, ACVR1C, ADCY1, ADGRB3, ADGRG6, ADGRV1, ADH1A, ADH1B, ADH1C, ADM2,
ADRA2A, ADRA2B, AGMAT, AGMO, AGT, AGTR1, AHDC1, AHR, AKR1B10, AKR1B15, AKR1C1, AKR1C2, AKR1C3, AKR1C4, AKR7A2, AKR7A3, AKR7L, ALB, ALDH1A1, ALDH1L1, ALDH3A1, ALDH4A1, ALDH6A1, ALDH8A1, AMN,
ANG, ANGPTL1, ANGPTL6, ANK2, ANKRD1, ANKRD29, ANO1, ANO9, APCDD1, APOA1, APOB, APOC1, APOL1, APOL2, APOL3, APOL4, APOM, AQP3, AQP7, AQP7B, AQP7P3, AQP9, ART4, ASGR1, ASGR2,
ATF5, ATP2B2, ATP8A1, AVPR1A, B3GLCT, BAAT, BAIAP2L1, BAIAP3, BARX1, BCHE, BDH1, BEX1, BEX2, BHMT2, BMP5, BMP8A, BMP8B, BMPR1B, BORCS7, C1QTNF7, C3, C4BPA, C5, C6, C8G,
CA2, CA3, CACNA2D1, CAPZA2, CAT, CCDC110, CCDC184, CCDC74A, CCDC74B, CCN5, CCR2, CD160, CD177, CD226, CD24, CD3D, CD3G, CD70, CD8A, CD8B, CD8B2, CDA, CDC42BPG, CDH8, CDHR3,
CDHR5, CDO1, CEACAM1, CEACAM5, CEACAM6, CEACAM7, CEBPA, CERS4, CES1, CES1P1, CES3, CFAP43, CFB, CFHR3, CFHR4, CFP, CGN, CHADL, CHCHD10, CHMP4C, CHN2, CIDEB, CLDN1, CLDN2, CLDN23,
CLDN4, CLEC10A, CLTRN, CMPK2, CMYA5, CNGA1, CNNM1, CNR2, CNTN3, COBLL1, COL4A6, COLEC11, COLGALT2, CPED1, CPS1, CRB3, CRHBP, CRIP3, CRYZ, CST6, CTNNA3, CTXND1, CXCL1, CXCL10, CXCL11,
CXCL14, CXCL2, CXCL3, CXCL5, CXCL6, CXCR6, CXXC4, CYB5A, CYP2A13, CYP2A6, CYP2A7, CYP2B6, CYP2C18, CYP2C19, CYP2C9, CYP2D6, CYP2D7, CYP2E1, CYP39A1, CYP3A5, CYP4A11, CYP4A22, CYP4F3, CYP4V2, DACH1,
DCHS2, DCN, DCXR, DDO, DDT, DDTL, DEFB1, DEPDC7, DGAT2, DHCR24, DLGAP2, DMGDH, DNAH6, DNAJB9, DNAJC22, DOK6, DPP4, DPT, DPYD, DSG1, DTX1, DYNC1I1, DYNLT5, ECHDC3, ECRG4,
ECT2L, EFCAB12, EGLN3, EHHADH, ELFN1, EMID1, ENPP1, ENPP5, ENTPD8, EPHA1, EPHA3, ERBB3, ESR1, ESYT3, ETNK2, EVA1A, EXOC3L4, EYA4, F11, F12, FAM180A, FAM241A, FAM47E, FAM47E-STBD1, FAM76A,
FASLG, FBLN1, FBP1, FCGR3A, FCGR3B, FCRL6, FERMT1, FGF12, FGF13, FGF2, FGFR4, FGGY, FMN2, FMO3, FMO5, FOLH1, FOLH1B, FOXF1, FRRS1, FSTL4, FTCD, FUOM, G0S2, GABRB2, GAL3ST1,
GALNT3, GAS2, GATM, GCHFR, GCNT1, GCOM1, GCSAM, GGT1, GGT2P, GGT3P, GGTLC1, GGTLC2, GGTLC3, GIPC2, GJB5, GLRX, GLS2, GLYCTK, GNAO1, GNG11, GNMT, GPAM, GPD1, GPR18, GPT,
GPX3, GRAMD1C, GRAMD2A, GRB14, GREM2, GSTA1, GSTA2, GSTA3, GSTA5, GSTO2, GSTZ1, GULP1, GYS2, H2AC4, H2AC8, H2BC5, H3C13, H3C14, H3C15, H3C2, HAAO, HAL, HAMP, HDC, HERC6,
HGF, HGFAC, HID1, HKDC1, HOOK1, HOXB7, HPGD, HPN, HPX, HSD11B1, HSD17B6, HTATIP2, IDO1, IFI44L, IFIH1, IGF1, IGFALS, IGFBP3, IGSF11, IL12RB2, IL15RA, IL17RB, IL18RAP, IL1R2, IL1RN,
IL20RA, IL36R, IRF6, ISG15, ITIH2, ITIH3, ITIH4, ITLN1, ITLN2, KBTBD8, KCND3, KCNH3, KCNJ15, KCNN2, KCNS1, KCNS3, KHDRBS2, KHK, KIAA2012, KIF12, KLHDC7A, KLHL14, KLK11, KLKB1, KMO,
KRT7, KRT8, KYNU, LAD1, LAMA3, LBP, LCK, LDHD, LEAP2, LGALS4, LILRA1, LILRA2, LILRA3, LILRA4, LILRA6, LILRB1, LILRB2, LILRB5, LIN7A, LIPC, LIX1, LRG1, LRMDA, LRRC31, LRRC55,
LRRN4CL, LUM, LY9, MAB21L1, MAL2, MAOA, MAOB, MAP2K6, MAP3K6, MAP7D2, MAPK10, MAPK13, MAPK15, MARVELD2, MASP1, MAT1A, MBP, MCOLN3, MFAP3L, MFSD2A, MGST1, MKX, MLIP, MLPH, MLXIPL,
MME, MOGAT2, MPP7, MPV17L, MS4A8, MSMO1, MT-ND5, MT1X, MT2A, MTTP, MUC3A, MUC3B, MYO1B, MYOM1, MYRIP, MYZAP, N4BP2L1, NALF1, NAV3, NCOR2, NEK5, NEU4, NEUROG2, NFE2, NIPSNAP1,
NKAPL, NNMT, NOTUM, NPC1L1, NPY1R, NR5A2, NRG4, NRTN, NXPH2, NXPH3, OAS2, OGDHL, OIT3, OLFM4, OSGIN1, PACRG, PALM3, PALMD, PANX2, PBLD, PCDHA10, PCDHA7, PCDHA9, PCK2, PCOLCE2,
PCSK2, PCSK6, PDE11A, PDE3B, PDE6B, PDGFC, PDZK1, PDZK1P1, PER3, PF4, PF4V1, PFKFB1, PHYH, PIANP, PIK3AP1, PIPOX, PKLR, PLA1A, PLA2G2A, PLAC8, PLCB4, PLEK2, PLIN1, PLIN2, PLIN4,
PLIN5, PLS1, PLSCR1, PMAIP1, PNPLA3, POLR2M, POU2AF1, PPBP, PPL, PPP1R9A, PPP2R2C, PRKG1, PROX1, PRRG4, PRSS1, PRSS12, PRSS2, PRSS3, PRSS3P2, PSG1, PSG3, PSG4, PSG6, PSG7, PSG8,
PSG9, PSMB9, PTGIR, PTPN3, RAB11FIP4, RAB26, RASD1, RASEF, RASGEF1B, RASL11B, RBKS, RBP4, RDH16, RDH5, REEP6, RERG, RGL3, RGN, RIDA, RIMS4, RINL, RIPOR3, RLN1, RLN2, RNASE4,
RND1, RNF182, RNF43, RPRM, RSAD2, RTP4, RUFY4, S100A8, SAA1, SAA2, SATB1, SCARA5, SCEL, SCGB3A1, SCN9A, SDR42E1, SELE, SELENOP, SEMA3C, SERPINA1, SERPINA5, SERPIND1, SERPINF1, SERPINF2, SERTM2,
SGCE, SGK2, SGPP2, SH2D4A, SHBG, SHMT1, SIM2, SIT1, SKAP1, SLAIN1, SLAMF7, SLC16A10, SLC16A11, SLC16A7, SLC16A9, SLC19A3, SLC1A2, SLC22A1, SLC25A13, SLC25A18, SLC26A1, SLC26A7, SLC27A2, SLC27A5, SLC27A6,
SLC34A2, SLC38A3, SLC38A4, SLC39A14, SLC45A3, SLC51A, SLC5A9, SLC6A1, SLC6A12, SLC7A9, SLC9A2, SLC9A7, SLITRK6, SLPI, SMAD9, SMPD3, SMPDL3B, SNAP91, SNTB1, SNTG2, SOCS2, SORBS2, SORD, SOWAHB, SOX5,
SOX6, SPATA18, SPON2, SPR, SRD5A2, SRRM3, SSTR5, ST3GAL6, ST8SIA6, STARD10, STARD5, STAT1, STBD1, STEAP3, STEAP4, SUGCT, SYNE4, SYPL2, SYT12, SYT14, SYT7, SYT9, TACSTD2, TBX3, TC2N,
TCEAL5, TCEAL7, TCF7, TCIM, TEF, TF, TFPI, TFPI2, TFR2, THRSP, TLCD4, TMEM154, TMEM176A, TMEM176B, TMEM184A, TMEM220, TMEM222, TMEM238, TMEM266, TMEM52, TMEM74B, TMEM92, TNF, TNFRSF10A, TNFRSF10B,
TNFRSF10C, TNFRSF10D, TNFRSF11B, TNFSF14, TSHZ2, TSPAN12, TSPAN2, TST, TTC22, TTC36, TTC39A, TTC39C, TUBA4A, TULP1, UGP2, UNC5CL, UPB1, VAMP8, VIPR1, VNN1, WASF2, WDR17, WDTC1, WNT4, XAF1,
XPNPEP2, YBX2, ZFHX4, ZFPM2
